abdominal tracheal pit 7
Drosophila melanogaster, Alliance of Genome Resources curated wild-type expression

Tracheal pit of the seventh abdominal segment of the embryo.

Identifier: FBbt:00000208
Synonyms: tracheal pit 9
Parent terms: is a abdominal tracheal primordium 7; is a abdominal tracheal pit

Genes expressed here (1):
- unpg (unplugged): (embryonic stage 13, immunohistochemistry) PMID:8582298; (embryonic stage 13, RNA in situ) PMID:8582298
